DPYSL4 (Homo sapiens): relations recorded in curated interaction databases

DPYSL4 interacts with ACTC1 (BioGRID) [PMID 30890647]; ARHGAP25 (BioGRID) [PMID 26186194]; ATPAF2 (BioGRID) [PMID 33961781]; BICD2 (BioGRID) [PMID 28718761]; CRMP1 (BioGRID) [PMID 33961781]; CTAG1A (BioGRID) [PMID 33961781]; CTAG1B (BioGRID) [PMID 33961781]; DEAF1 (HPRD) [PMID 10956643]; DEF8 (IntAct/BioGRID) [PMID 28514442, 33961781]; DGUOK (BioGRID) [PMID 26186194]; DNAAF2 (BioGRID) [PMID 26186194]; DOCK5 (IntAct/BioGRID) [PMID 28514442, 33961781]; DPYS (BioGRID) [PMID 33961781]; DPYSL2 (IntAct/BioGRID) [PMID 21900206, 33961781]; DPYSL3 (IntAct/BioGRID) [PMID 28514442, 33961781]; DPYSL5 (IntAct/BioGRID) [PMID 28514442, 33961781]; F9 (BioGRID) [PMID 33961781]; GPM6A (BioGRID) [PMID 33961781]; GRN (IntAct) [PMID 32814053]; HAX1 (BioGRID) [PMID 26186194]; HSPA1A (BioGRID) [PMID 32687490]; HSPA1B (BioGRID) [PMID 32687490]; HSPA7 (BioGRID) [PMID 32687490]; HSPA8 (BioGRID) [PMID 32687490]; KIF1B (IntAct) [PMID 32814053].
DPYSL4 interacts with KLHDC3 (IntAct/BioGRID) [PMID 28514442, 33961781]; KLHL8 (BioGRID) [PMID 33961781]; LGALS7 (IntAct/BioGRID) [PMID 28514442, 33961781]; LGALS7B (IntAct/BioGRID) [PMID 28514442, 33961781]; LIPH (BioGRID) [PMID 26186194]; LYPD4 (IntAct/BioGRID) [PMID 28514442, 33961781]; MAP4K2 (BioGRID) [PMID 33961781]; MAPT (IntAct) [PMID 35063084]; MMAB (BioGRID) [PMID 33961781]; NAA40 (BioGRID) [PMID 33916271]; NTRK1 (BioGRID) [PMID 25921289]; NUFIP1 (BioGRID) [PMID 26186194]; OLFM2 (IntAct/BioGRID) [PMID 28514442, 33961781]; PLCG1 (BioGRID) [PMID 33961781]; PRDX2 (BioGRID) [PMID 33961781]; PRKACA (IntAct) [PMID 32814053]; PTPRO (IntAct/BioGRID) [PMID 21900206]; RBPMS (IntAct/BioGRID) [PMID 25416956]; RHOQ (BioGRID) [PMID 31871319]; RPN2 (BioGRID) [PMID 36168628]; S100A4 (BioGRID) [PMID 33961781]; SH3GL1 (IntAct/BioGRID) [PMID 21900206]; SH3GL2 (IntAct/BioGRID) [PMID 21900206]; SH3GL3 (IntAct/BioGRID/HPRD) [PMID 16169070]; SKP2 (IntAct/BioGRID) [PMID 28514442, 33961781].
DPYSL4 interacts with SPRED1 (IntAct) [PMID 32814053]; SYNJ2BP (BioGRID) [PMID 33961781]; TFCP2 (BioGRID) [PMID 33961781]; TGFBR2 (IntAct) [PMID 32814053]; TRIM54 (IntAct/BioGRID) [PMID 31391242]; TRIM67 (BioGRID) [PMID 36215168]; TRIP13 (IntAct/BioGRID) [PMID 25416956]; TUBA1A (IntAct/BioGRID) [PMID 29568061]; TUBB (BioGRID) [PMID 34079125]; UBP1 (BioGRID) [PMID 33961781]; USP47 (BioGRID) [PMID 33961781]; WDFY3 (IntAct/BioGRID) [PMID 28514442]; WEE2-AS1 (BioGRID) [PMID 36168628]; WFS1 (IntAct) [PMID 32814053]; ZFP36 (BioGRID) [PMID 29395067]; ZNG1C (BioGRID) [PMID 33961781].